Organism: Homo sapiens
Source: Probes & Drugs

Targets (5):
- OPRM1 (opioid receptor mu 1): agonist
- OPRD1 (opioid receptor delta 1): agonist
- OPRL1 (opioid related nociceptin receptor 1): agonist
- TRIM13 (tripartite motif containing 13): agonist
- OPRK1 (opioid receptor kappa 1): agonist

Compound: ETORPHINE
